Gene list: SIBVR(WBbt:0004977)
Species: Caenorhabditis elegans
Database: WormEnrichr library Anatomic Associations WormBase 2018
Set type: genes associated with an anatomical structure

Genes (20):
- acr-15 (Acetylcholine receptor subunit alpha-type acr-15)
- acr-16 (Acetylcholine receptor subunit alpha-type acr-16)
- ceh-17 (Homeobox protein ceh-17)
- ceh-24 (Homeobox protein ceh-24)
- cho-1 (High-affinity choline transporter 1)
- coel-1 (Tubulin-specific chaperone cofactor E-like protein)
- dop-2 (Dopamine receptor 2)
- glr-5 (GLutamate Receptor family (AMPA))
- grk-2 (G protein-coupled receptor kinase 2)
- hlh-16 (BHLH domain-containing protein)
- inx-12 (Innexin-12)
- inx-9 (Innexin)
- rig-6 (Contactin rig-6)
- syg-1 (Ig-like domain-containing protein;Synaptogenesis protein syg-1)
- tmc-1 (Transmembrane channel-like protein 1)
- unc-17 (Vesicular acetylcholine transporter unc-17)
- unc-42 (Homeobox protein unc-42)
- unc-7 (Innexin;Innexin unc-7)
- unc-9 (Innexin;Innexin unc-9)
- vab-8 (Kinesin-like protein vab-8)
